Organism: Homo sapiens
Source: Harmonizome dataset DepMap CRISPR Gene Dependency
Set type: cell line
Association: gene-cell line associations by sensitivity of cell line to gene knockdown
Measurement: relative cell proliferation

Genes (990):
VWDE SERPINB1 SP4 SAR1B ABLIM1 DDX53 SERPINB7 MACC1 SLC8A1 C18orf63 TAS2R43 SEMA3A UTS2B TRIM77 KCTD4 CLMB C6orf52 BCO1 BCL2A1 MAGEB18 CEP15 PANK2 RP1L1 P2RY12 TMEM139
RBMXL3 IL33 MGST3 CRTC1 THAP2 PRRG1 PARPBP INPP5F NEK7 LRRC70 ABHD2 TNFSF15 SERPINB5 OR2L2 GPR82 MYH13 SH3GLB1 ICOS TNFRSF17 C7orf57 NDST3 NLRP11 NUDT7 RWDD1 RBM44
ADGRL2 C2orf76 CCDC171 TMC5 ZNF804B IL20RA IL17RD C1orf146 ARMCX3 OR4P4 PHKB CLDN2 GLYATL3 HOXB8 DEFB110 OTOR SLC22A1 NOX1 CHIC2 STARD3NL LIPC FAM169A ADAMTSL3 ACYP1 LRRC1
CDX4 PGBD4 RAB4A SPINK13 SLN CDON BTBD10 EML4 IL18 CDC20B CETN2 CDCP1 SNX24 BBOF1 FGF7 IL31 GNRH1 CACNG3 P2RY10 DYNC2H1 CYP2J2 STK17B CNOT6L FAM9A LTB
CUBN PLCL2 HPGDS CHGA SPINK9 USP49 HLA-DQA1 SERPINB10 BBIP1 KDM4E ACSS3 FAIM DPY19L3 ADAM7 OR52W1 SLC25A13 LMBRD1 PFKFB1 MMUT CDHR4 VAX1 AGTR1 PDGFD PAIP2 MEDAG
IFT25 ADGRF4 GPR87 SLC23A2 FLT3 HFM1 OR4F6 STARD4 ZNF181 ZNF586 SLC33A2 GRIA2 PDZD9 GCNT4 NXT2 TRPC1 ZKSCAN3 DNAJC10 CEP95 RARB ABCG1 CXorf58 AEBP1 TEX12 MINPP1
CLEC4A LRTM1 ECI2 ZNF354A MYF6 CALHM1 TMEM63C WNK3 APOBEC3B FAM47C TAS2R30 RBAK GLT8D1 H4C8 FXYD4 DENND2C RAD21L1 CEACAM1 GNPDA2 CRELD1 RESF1 OLFML2B GALC PCDHB6 TTC13
IL12RB2 SIGLEC6 RLN1 LGALS8 ST6GAL1 HIPK3 EDIL3 SLC30A6 LAIR1 ZDHHC15 OR5M10 SSTR5 GAL3ST4 DEFB135 SPRR4 CDKN3 SSH1 H3C6 CDC42SE2 FOXO4 MPHOSPH9 ANO5 INSYN2A TRIM32 ZNF354C
FGD6 TOR1A OR5A2 CCDC91 MCF2 COL9A3 AP4E1 MVB12B OR5H2 CCDC122 CES4A MUC17 DEFB115 SLC2A5 LRRIQ1 MYO1F ZNF776 SLC37A2 UGT3A1 NID1 GALK2 SHISAL1 GPR18 SAMD9L AHI1
B9D2 FIGNL1 IFI44L OR8K5 DMRTA1 ALPL ZC3H12A TSHB ERCC6L2 JKAMP UPP2 BACE2 KALRN SLC25A27 BMP5 GABARAPL1 UBN1 SNX2 PLAU KNSTRN PRKCA SLC10A5 SIGLEC7 TMEM50A DAPK1
YTHDC2 ITGA9 OR2A14 OR5M11 CHMP2B SLC46A2 NANOS2 ABHD13 ZBTB42 ELOVL1 CFH NUCKS1 SCML2 FBXO6 BTRC SLFN12 TMEM71 PLEKHH2 NDRG4 ANO4 KLHL27 ZSCAN16 TAS2R46 LRP1B HARBI1
NME5 PCDHGA10 ME1 FAN1 SELENOW SH2D3A ZNF706 BHMT LATS1 LILRA4 H3C10 CCDC70 TAS2R20 RELL2 TAF7L IRX5 OOSP2 COL21A1 UBE4A CFAP77 FAM174C SMURF1 ART4 MMP7 TREX1
ZNF260 IL11 ETFRF1 HAT1 RUNX2 CYSLTR2 C21orf91 ZNF175 IRF8 ZBED11 ATP5MK RHCG PIWIL1 LYZL6 PMFBP1 CKAP2 PGM2 ZNF671 BNIP3 AK3 ASTE1 DYRK3 PIK3R1 HSD11B1 ABCA5
CCDC160 ZC2HC1C NIPAL2 NT5C3A CAB39L TMEM210 ANKRD34B PIP4P1 SIK1 CDKN2D RABGAP1 PIP5K1C ZNF44 ZNF540 FAHD1 MAGED2 UTF1 BICD1 MAST1 RANBP3L SLC7A7 CCDC30 DRC11 MNS1 MIPOL1
GNPAT TRPV1 DYTN MEF2D NDFIP2 RAB23 NT5C2 PJA2 AIG1 ARHGEF33 ITK C11orf86 AP1M2 RASD2 WDR76 ZGRF1 NAT9 SERPINA4 SEMA3F SCGB3A1 DBNDD2 LGALS14 SLC5A3 CCDC126 PPM1N
OR5AS1 CST1 NUDT1 SECISBP2L PAPPA ZNF558 ZFAND3 SOAT1 MRAS FHIT LRRC8E PPP1R3A BLTP3A CNTN6 SMPD1 TSSK6 DLX3 TMEM164 CSNK1G1 FAXC ZNF311 MRRF FGD4 ATOSA GCSAML
PNPLA6 CACNG2 MTFP1 PRSS8 THBD GPATCH2 STK32A SPAG4 ADH7 SAMD3 TRIM31 SEC22A CNPY1 H4C7 BBS5 GPR155 RABEP1 ENTPD4 ASZ1 CEP76 FBXO41 ADRB2 TP53INP1 KYAT1 SYNPO2L
TNIK DNAH2 TRDMT1 HLA-DQA2 KRTAP23-1 BCL9 SERAC1 ADAMTS13 NCLN TMEM38B THAP9 LIPI SLC13A1 SLC46A3 TMC6 NR0B2 AP4S1 CADM2 FBXO25 UBXN7 SDC4 CYP2B6 ADD2 ST8SIA2 PLA2G5
ACOT9 DNAAF4 OLFM3 CBLL2 NHERF2 THRB GDA ENDOV MLH3 CC2D2B MAMLD1 KCNE3 SAMD12 TMEM156 BEAN1 TMEM184C CITED2 CDSN CA5B AKTIP ZNF616 KATNAL1 AKAP7 CEP162 PSAT1
DYNC2LI1 DPF1 MTUS1 S100A5 RNF34 PCDH20 PSEN1 OLIG2 RNF212 DYDC1 OR5F1 ELF1 DNAJC18 ZNF449 CHD9 STXBP4 LDHAL6A TAFA2 TMEM101 ISG20 CCDC15 PFN4 OR2T12 NRCAM MS4A6E
KRTAP22-2 ZC3H12C NECAP1 CNOT6 LRRC40 OTC DNAJC6 LRP2BP ZNF582 SHROOM1 UNC13A CCT6B BCHE BCO2 LY96 CLTB SLC37A3 DEFB113 CTSV NOG TANGO2 PCDHA12 TEKT2 ASB8 CAST
PREP APEX1 ZNF12 METTL26 DIAPH2 CPLANE1 SIX4 SLC27A2 MEIS1 MND1 CATSPER3 LRRTM4 EFHC1 TMEM202 NRL SMIM7 CYLC2 MUC22 SPI1 CAPN2 KCNH5 MAPK3 GALNT8 OR10G8 OLA1
IRAK3 MSRA ST6GAL2 PCCB RTN2 C1orf105 C10orf62 ITGA1 CPT1B MGP ROS1 LYPD6 FKBP7 GPR22 EDARADD PGAP3 MYOM1 SPINK5 ERICH6 DCAF4L2 TTN HACD3 PRAME BMPR1A BIK
CHM OR8G5 SERPINB4 GNG7 DPY19L4 KLHL13 TRIM49B EPM2AIP1 PTPRM ANKRD30A ALPG STEAP1 SEL1L2 M6PR ZMYM4 NETO2 CATSPER4 SIAE HOXA11 CALHM6 PTPN12 GNGT1 ZNF665 GPR63 COL6A3
MYB LAPTM4A ADAM22 AFF4 C22orf39 GNA13 ARAP2 ZNF106 C20orf144 TP53INP2 FYCO1 TRIM38 OR5I1 NNMT PTRHD1 KDR MEIOC KANSL1L IFT43 ELMOD1 SCN1B SAXO2 UBE2J2 CD6 ADGRF5
FGF17 MMD2 MGAT4A BTN3A3 ZNF518B PNPLA4 PLEKHG7 KCNK16 CD1A GLYAT ABCB11 KCNK4 MAPK12 HOXA7 SPATA20 SCG2 SAA4 OR2B2 YWHAG CFAP161 DNTT PHF20L1 KRTAP21-2 ACAA2 VWF
DNAH7 MFAP3 GTSF1 SLIRP NHLRC1 COL12A1 LACTB PANX2 KBTBD2 SPOPL ASB3 TOMM20L OR5B3 RGCC ANGPTL5 GPRC6A PRTFDC1 DMAC2L DEDD ROBO2 HNRNPDL DNM3 TSLP PDK3 OR13C8
RAD54L2 PCDHA8 ARHGAP27 WASHC3 ZPBP2 CLEC7A RALGPS1 HABP4 FBXO45 KITLG TEX11 FLT1 OR8B2 BLNK SLC25A43 COPS9 AKT1S1 BICDL1 ZNF507 MYH10 TGIF2LX CBY3 MYOF CAPSL THBS4
RASL11A EPPIN ZNF81 DCN GRM7 HELB ESD ZNF334 GBP4 UGGT2 RAB3IP SHC3 PTPRO ACVR2A RAB14 GUCY2C ATP6V1E2 GPX8 TPP2 PSPC1 TMEM135 ZNF227 CPO CBX5 LELP1
CENPF SDK1 TXNDC8 RAB5A PIRT DENND4A AAMDC DES ABCC1 PACSIN1 ARFGEF1 SLAMF6 ADPRS SYT14 SP140L ATCAY SCN9A ZNF770 LMTK3 CEBPD DENND5B OR10A5 IFT20 XAGE3 TAS2R10
PRMT9 ODF1 ECI1 RAB3A CST8 HBM SPOP NUDT10 XKR8 SETD7 LTN1 DHCR7 MEIOB RAB11A HDGFL3 ZNF404 SYTL2 VWA5B2 ZACN TNC SFT2D1 HEXD CLCN5 ITGA7 CREB3L4
NCK1 ERI2 THEM4 DEFB129 PPP2R5A TGFBR3L OR5T2 CFAP36 STX2 TSACC EFCAB9 KCND1 PELI1 DOCK4 PYHIN1 STAT5B KCNC1 DIPK1B FAM171A1 CCDC178 CPT1A NEK10 BRWD1 ARMH2 MISO1
LCA5 ADGRE2 RNF32 LY9 PPCS STIP1 ZNF677 NISCH WASHC5 STK40 MGAT5 CD19 ZNF414 WIPF2 QPCT ABHD18 CKS2 STX3 ZNF578 HACE1 ABCC10 DAZL HTR1D MBD4 NCOA1
SLC36A1 GPT SEC24B EDN1 OR4S2 ASNSD1 TAS2R50 SLC15A1 KIF9 ULK4 TRDN WIPI2 C6orf62 ATP6V0D2 USP20 ING4 OR51D1 SDF2L1 CASP9 ZNF766 MSMB CCR4 PCDHGA12 TMEM109 NUDT16L1
ERCC5 VSTM5 SHCBP1L CLEC3A LRRFIP1 ZCCHC13 MARK4 C9 CIMIP2A SRGAP1 GATM SPTA1 KRT9 HELZ IMMP1L STUB1 DIPK1C RALGDS AGBL5 PGAP6 ADAMTS6 PLOD1 CCDC62 CSNK1G3 C16orf96
CHMP4C POLR3G METTL24 CFB PCDHGA1 TNFRSF12A NDP SRCIN1 ZBTB33 FIBP HLA-A HLA-E OR2T6 UNG CRISP1 OVOL1 ROBO3 ZNF844 CD22 SUCLA2 ZNF322 SPZ1 KRTAP19-8 CSTA SLC31A2
PGAP4 MACROH2A2 CBFB IFNG FBLN1 SLC18A1 ZNF519 SETD3 CXCL13 CPB1 RERGL TBC1D24 SLC16A7 BZW2 PTCRA TRIM47 APBB1IP TIGD4 IYD SYN3 ANKRD40 CD9 NWD2 USP32 TADA1
TAS2R31 H3C1 COL6A6 GABRA6 TAOK1 ZBTB41 L3MBTL1 FAM111B SCLY SDC2 METTL15 TRIM60 SLC18B1 OSR2 LOXL4 C18orf54 CABYR DEFB132 BLTP1 SERPINE2 SNCAIP PSG1 TMEM167A RXFP1 LTF
FFAR2 EPHA5 TFAP2E DRGX CUL4A ST6GALNAC2 DHX32 SHLD2 ZFP36L2 E2F3 LY86 UHRF2 RGS13 TMEM80 LGALS2 NACAD RBFOX1 CTRB2 MAST2 SHC4 FHOD1 FCRL4 GMPR2 IGLL5 EPHA2
LST1 AP5M1 RFPL1 MLH1 ZNG1A MTMR2 DBT LHX9 KRT15 AP4B1 ST3GAL6 OR10P1 FBXW4 CCDC39 HLTF

Set: MONOMAC1
Acute Monoblastic/Monocytic Leukemia cell line (Cancer Dependency Map)
Link: https://depmap.org/portal/cell_line/ACH-001129
